# NEPHRONOPHTHISIS 3

Organism: Homo sapiens
Source: DisGeNET, all sources
Class: Disease or Syndrome

Score 0.3 or more (1):
NPHP3

Score 0.1 to 0.3 (1):
- NPHP3-ACAD11 (NPHP3-ACAD11 readthrough (NMD candidate))

Score below 0.1, mostly text-mined (4):
IQCB1, NXPH3, DNAJC13, NPHP4

UMLS: C1858392
